Phenotype: increased incidence of induced tumors
Species: Mus musculus
Database: Mouse Genome Informatics, Mammalian Phenotype annotations of single-gene genotypes
Description: higher than normal frequency of tumor incidence induced by a carcinogen, mutagen or virus
Identifier: MP:0002021
Synonyms: increased incidence of induced tumours
Parent terms: is a increased tumor incidence; is a abnormal incidence of induced tumors
Child terms with annotated genes: increased incidence of tumors by chemical induction (121); increased incidence of tumors by ionizing radiation induction (16); increased incidence of tumors by UV-induction (9); increased tumor incidence following infection (3)

Genes whose perturbation gives this phenotype (22):
- Adam28 (a disintegrin and metallopeptidase domain 28): Adam28<tm1.2Dica>/Adam28<tm1.2Dica> PMID:30647853
- Apc (APC, WNT signaling pathway regulator): Apc<Min>/Apc<+> PMID:11215675
- Blm (Bloom syndrome, RecQ like helicase): Blm<tm1Grdn>/Blm<+> PMID:12242442
- Bub1 (BUB1, mitotic checkpoint serine/threonine kinase): Bub1<tm1.1Tvd>/Bub1<tm1.1Tvd> PMID:19117986
- Bub1b (BUB1B, mitotic checkpoint serine/threonine kinase): Bub1b<tm1.1Hsl>/Bub1b<+> PMID:23878276
- Cd226 (CD226 antigen): Cd226<tm1Shib>/Cd226<tm1Shib> PMID:19029379
- Cop1 (COP1, E3 ubiquitin ligase): Cop1<Gt(XR0653)1.1Wtsi>/Cop1<Gt(XR0653)1.1Wtsi> PMID:21403399
- Dmtf1 (cyclin D binding myb like transcription factor 1): Dmtf1<tm1Cjs>/Dmtf1<tm1Cjs> PMID:10898794; Dmtf1<tm1Cjs>/Dmtf1<+> PMID:10898794
- Ercc2 (excision repair cross-complementing rodent repair deficiency, complementation group 2): Ercc2<tm2(ERCC2)Jhjh>/Ercc2<tm2(ERCC2)Jhjh> PMID:9651581
- Ercc6 (excision repair cross-complementing rodent repair deficiency, complementation group 6): Ercc6<tm1Gvh>/Ercc6<tm1Gvh> PMID:9150142
- Ifnar1 (interferon (alpha and beta) receptor 1): Ifnar1<tm1Pjh>/Ifnar1<tm1Pjh> PMID:17548588
- Ifnar2 (interferon (alpha and beta) receptor 2): Ifnar2<tm1Pjh>/Ifnar2<tm1Pjh> PMID:17548588
- Lyst (lysosomal trafficking regulator): Lyst<bg>/Lyst<bg> PMID:7366734
- Mad2l1 (MAD2 mitotic arrest deficient-like 1): Mad2l1<tm1Sorg>/Mad2l1<+> PMID:17210695
- Nfe2 (nuclear factor, erythroid derived 2): Nfe2<tm1Sho>/Nfe2<+> PMID:11113182
- Polg (polymerase (DNA directed), gamma): Polg<tm1Jiha>/Polg<+> PMID:23418460
- Prf1 (perforin 1 (pore forming protein)): Prf1<tm1Sdz>/Prf1<tm1Sdz> PMID:24658838; Prf1<tm1Sdz>/Prf1<+> PMID:24658838
- Ptgs2 (prostaglandin-endoperoxide synthase 2): Ptgs2<tm1Unc>/Ptgs2<tm1Unc> PMID:20061361
- Rhob (ras homolog family member B): Rhob<tm1Gcp>/Rhob<tm1Gcp> PMID:11564874
- Tnfsf10 (tumor necrosis factor (ligand) superfamily, member 10): Tnfsf10<tm1Mjs>/Tnfsf10<tm1Mjs> PMID:11801676
- Wif1 (Wnt inhibitory factor 1): Wif1<tm1Dmth>/Wif1<tm1Dmth> PMID:19307728
- Xpa (xeroderma pigmentosum, complementation group A): Xpa<tm1Hvs>/Xpa<tm1Hvs> PMID:7675086; Xpa<tm1Tnka>/Xpa<tm1Tnka> PMID:7675085

Further genes annotated to more specific terms (130):
Acot12 Adamts18 Ahr Akr1b8 Aldh2 Anp32b Atg4c B3gnt6 Bap1 Bcl2l14 Bin3 Brca1 Bub3 Cab39l Cat Cav1 Cdc25a Cdkn1a Cdkn1b Cdkn2a Ceacam1 Cebpa Cep57 Chek2 Chfr
Chordc1 Clspn Cuedc2 Cul9 Cygb Cyld Ddb2 Dnai7 Drc2 Dusp5 E2f1 Egr1 Epha2 Ercc8 Errfi1 Fam3d Fhip2b Fhit Flcn Folr1 Foxm1 Fpr2 Gadd45a Gast Gpa33
Gt(ROSA)26Sor Habp4 Hint1 Hmgn1 Hpcal1 Il12a Il22 Il22ra2 Il6 Ip6k2 Irf1 Klf10 Klf14 Lox Lpar6 Ltf Map3k6 Map3k8 Mapk8 Mif Mir139 Mir203 Mir34a Msh2 Mtf1
Mxi1 Naipc Nbn Ncoa3 Nfe2l2 Nit1 Nlrp12 Nlrp6 Otub2 Paqr3 Per2 Plcl1 Pms2 Polh Ppard Pparg Ppargc1a Ppp2r1a Ppp2r5a Prkch Ptch1 Pten Ptprt Rae1 Rag1
Ralgapa2 Ranbp2 Rassf1 Retnlb Rnf20 Samd9l Sf1 Ski Skil Slc7a11 Stk11 Stk38 Tgfbi Tgfbr2 Thbs2 Trex2 Trp53 Trp53bp2 Trp53inp1 Trp73 Trpv1 Tsc1 Ttll3 Uaca Uimc1
Usp24 Vhl Wwox Xpc Yap1
